Organism: Homo sapiens
Source: Enrichr library HuBMAP ASCT plus B augmented w RNAseq Coexpression
Set type: marker genes of a cell type
Resource: https://hubmapconsortium.github.io/ccf-asct-reporter/

Genes (110):
AIF1 ALOX5AP AOAH APOBR ARHGAP25 ARHGAP30 ARHGAP9 BCL11B BIN2 C11orf21 CCR2 CD19 CD2 CD244 CD247 CD300A CD34 CD37 CD3E CD44 CD48 CD5 CD52 CD53 CD7
CD79B CEACAM21 CORO1A CSF2RB CST7 CYTH4 CYTIP DOK2 DPEP2 EVI2B FGR GATA3 GIMAP1 GIMAP4 GIMAP5 GIMAP6 GIMAP7 GIMAP8 GMFG GNLY GZMA HCK HCLS1 HCST IGHD
IGHM IKZF1 IL10RA IL16 IL18RAP IL2RG IRF8 ITGAL ITGAM ITGB2 JAK3 JAML LAPTM5 LCP2 LILRB2 LSP1 LTB LY86 MNDA MPO MS4A1 MYO1F MYO1G NCF1 NCF1B
NCF1C NCF4 NCKAP1L NKG7 P2RY10 PARVG PIK3R5 PIK3R6 PLEK PRF1 PSTPIP1 PTPRC PTPRCAP RASAL3 RNASE6 S1PR4 SASH3 SELL SELPLG SLA SLAMF1 SNX20 SPI1 TAGAP TBC1D10C
TBX21 TIPE2 TMC8 TNFSF8 TRAF3IP3 TRBC1 TYROBP WAS WDFY4 ZAP70

Set: Etp (Early Thymic Progenitor) (id:192)
